Organism: Homo sapiens
Source: GTRD 20.06 (part 2 of 8)
Method: at least one ChIP-seq meta-cluster of the factor in the promoter, -1000 to +100 bp from the transcription start site

Bound genes, continued:
ARL13B, ARL14EP, ARL15, ARL16, ARL2, ARL2-SNX15, ARL2BP, ARL2BPP10, ARL3, ARL4A, ARL4C, ARL4D, ARL5A, ARL5B, ARL5C, ARL6, ARL6IP1, ARL6IP4, ARL6IP5, ARL6IP6, ARL8A, ARL8B, ARLN, ARMC1, ARMC10,
ARMC12, ARMC2, ARMC3, ARMC5, ARMC6, ARMC7, ARMC8, ARMC9, ARMCX2, ARMCX3, ARMCX4, ARMCX5, ARMCX5-GPRASP2, ARMH1, ARMH3, ARMH4, ARNT, ARNT2, ARNT2-DT, ARPC1A, ARPC1B, ARPC2, ARPC3, ARPC4, ARPC4-TTLL3,
ARPC5, ARPC5L, ARPIN, ARPIN-AP3S2, ARPP19, ARPP21, ARRB1, ARRB2, ARRDC1, ARRDC1-AS1, ARRDC2, ARRDC3, ARRDC3-AS1, ARRDC4, ARSA, ARSB, ARSD, ARSF, ARSG, ARSI, ARSJ, ARSK, ART1, ART2BP, ART3,
ART5, ARTN, ARV1, ARVCF, ARX, AS3MT, ASAH1, ASAH2B, ASAP1, ASAP2, ASAP3, ASB1, ASB10, ASB13, ASB16, ASB16-AS1, ASB2, ASB5, ASB6, ASB7, ASB8, ASCC1, ASCC2, ASCC3, ASCL2,
ASCL5, ASF1A, ASF1B, ASGR1, ASH1L, ASH2L, ASIC1, ASIC3, ASL, ASNS, ASPG, ASPH, ASPHD1, ASPHD2, ASPM, ASPNAT, ASPSCR1, ASRGL1, ASS1, ASTE1, ASTILCS, ASTL, ASTN2, ASXL1, ASXL2,
ASXL3, ATAD1, ATAD2, ATAD2B, ATAD3A, ATAD3B, ATAD3C, ATAD5, ATAT1, ATE1, ATF1, ATF2, ATF3, ATF4, ATF5, ATF6, ATF6-DT, ATF6B, ATF7, ATF7-AS1, ATF7-NPFF, ATF7IP, ATF7IP2, ATG10, ATG101,
ATG12, ATG13, ATG14, ATG16L1, ATG16L2, ATG2A, ATG2B, ATG3, ATG4A, ATG4B, ATG4C, ATG4D, ATG5, ATG7, ATG9A, ATG9B, ATIC, ATL1, ATL2, ATL3, ATM, ATMIN, ATN1, ATOH1, ATOH8,
ATOSA, ATOSB, ATOX1, ATP10A, ATP10D, ATP11A, ATP11A-AS1, ATP11B, ATP12A, ATP13A1, ATP13A2, ATP13A3, ATP13A4, ATP1A1, ATP1A1-AS1, ATP1A3, ATP1A4, ATP1B1, ATP1B3, ATP23, ATP2A1, ATP2A1-AS1, ATP2A2, ATP2A3, ATP2B1,
ATP2B1-AS1, ATP2B4, ATP2C1, ATP2C2, ATP4A, ATP5F1A, ATP5F1B, ATP5F1C, ATP5F1D, ATP5F1E, ATP5IF1, ATP5MC1, ATP5MC2, ATP5MC3, ATP5ME, ATP5MF, ATP5MF-PTCD1, ATP5MG, ATP5MJ, ATP5MK, ATP5PB, ATP5PD, ATP5PF, ATP6AP1, ATP6AP1-DT,
ATP6AP2, ATP6V0A1, ATP6V0A2, ATP6V0A4, ATP6V0B, ATP6V0C, ATP6V0CP3, ATP6V0D1, ATP6V0D1-DT, ATP6V0E1, ATP6V0E2, ATP6V0E2-AS1, ATP6V1A, ATP6V1B1, ATP6V1B1-AS1, ATP6V1B2, ATP6V1C1, ATP6V1C2, ATP6V1D, ATP6V1E1, ATP6V1E2, ATP6V1F, ATP6V1FP1, ATP6V1G1, ATP6V1G2,
ATP6V1G2-DDX39B, ATP6V1H, ATP7B, ATP8A1, ATP8B1, ATP8B1-AS1, ATP8B2, ATP8B3, ATP8B4, ATP8B5P, ATP9A, ATP9B, ATPAF1, ATPAF2, ATPSCKMT, ATR, ATRAID, ATRN, ATRNL1, ATXN1, ATXN10, ATXN1L, ATXN2, ATXN2-AS, ATXN2L,
ATXN3, ATXN7, ATXN7L1, ATXN7L2, ATXN7L3, ATXN7L3-AS1, AUH, AUNIP, AUP1, AURKA, AURKAIP1, AURKB, AUTS2, AVEN, AVIL, AVL9, AVPI1, AVPR1A, AVPR1B, AVPR1B-DT, AVPR2, AXDND1, AXIN1, AXIN2, AXL,
AZGP1, AZGP1P2, AZI2, AZIN1, AZIN2, AZU1, B2M, B3GALNT1, B3GALNT2, B3GALT4, B3GALT5, B3GALT5-AS1, B3GALT6, B3GALT9, B3GAT1, B3GAT3, B3GLCT, B3GNT2, B3GNT3, B3GNT4, B3GNT5, B3GNT7, B3GNT8, B3GNT9, B4GALNT1,
B4GALNT2, B4GALNT3, B4GALT1, B4GALT1-AS1, B4GALT2, B4GALT3, B4GALT4, B4GALT4-AS1, B4GALT5, B4GALT6, B4GALT7, B4GAT1, B4GAT1-DT, B9D1, B9D2, BAALC, BABAM1, BABAM2, BACC1, BACE1, BACE2, BACH2, BAD, BAG1, BAG2,
BAG3, BAG4, BAG5, BAG6, BAHCC1, BAHD1, BAIAP2, BAIAP2-DT, BAIAP2L1, BAIAP2L2, BAIAP3, BAK1, BAMBI, BANF1, BANK1, BANP, BAP1, BARD1, BARHL1, BARX1, BARX1-DT, BARX2, BASP1, BASP1-AS1, BATF,
BATF2, BATF3, BAX, BAZ1A, BAZ1A-AS1, BAZ1B, BAZ2A, BAZ2B, BBC3, BBIP1, BBLN, BBOF1, BBOX1, BBOX1-AS1, BBS1, BBS10, BBS12, BBS2, BBS4, BBS7, BBS7-DT, BBS9, BBX, BCAM, BCAN-AS2,
BCAP29, BCAP31, BCAR1, BCAR3, BCAS1, BCAS2, BCAS3, BCAS4, BCAT1, BCAT2, BCCIP, BCDIN3D, BCDIN3D-AS1, BCKDHA, BCKDHB, BCKDK, BCL10, BCL11A, BCL2, BCL2A1, BCL2L1, BCL2L10, BCL2L11, BCL2L12, BCL2L13,
BCL2L14, BCL2L15, BCL2L2, BCL2L2-PABPN1, BCL3, BCL6, BCL6B, BCL7A, BCL7B, BCL7C, BCL9, BCL9L, BCLAF1, BCO2, BCOR, BCORL1, BCR, BCRP2, BCRP8, BCS1L, BCYRN1, BDH1, BDH2, BDKRB1, BDKRB2,
BDNF, BDNF-AS, BEAN1, BECN1, BEGAIN, BEND3, BEND4, BEND6, BEND7, BEST1, BEST2, BEST3, BET1, BET1L, BEX4, BEX5, BFAR, BFSP1, BGLAP, BGN, BHLHA15, BHLHE22, BHLHE22-AS1, BHLHE23, BHLHE40,
BHLHE40-AS1, BHLHE41, BHMT, BHMT2, BICC1, BICD1, BICD1-AS1, BICD2, BICDL1, BICDL2, BICRA, BICRA-AS2, BICRAL, BID, BIK, BIN1, BIN2, BIN3, BIRC2, BIRC3, BIRC5, BIRC6, BIVM, BKGD, BLACE,
BLCAP, BLM, BLMH, BLNK, BLOC1S1, BLOC1S2, BLOC1S3, BLOC1S4, BLOC1S5, BLOC1S5-TXNDC5, BLOC1S6, BLTP1, BLTP2, BLTP3A, BLTP3B, BLTP3B-DT, BLVRA, BLVRB, BLZF1, BMAL1, BMAL2, BMERB1, BMF, BMI1, BMP1,
BMP2, BMP2K, BMP2K-DT, BMP4, BMP6, BMP7, BMP8A, BMP8B, BMPER, BMPR1A, BMPR1B, BMPR2, BMS1, BMS1P1, BMS1P4, BMS1P4-AGAP5, BNC1, BNC2, BNIP1, BNIP2, BNIP3, BNIP3L, BNIPL, BOC, BOD1,
BOD1L1, BOK, BOLA1, BOLA2B, BOLA3, BOLA3-DT, BOP1, BORA, BORCS5, BORCS7, BORCS8, BPGM, BPHL, BPI, BPIFB1, BPIFC, BPNT1, BPNT2, BPTF, BRAF, BRAP, BRAT1, BRCA1, BRCA2, BRCC3,
BRD1, BRD10, BRD2, BRD3, BRD3OS, BRD4, BRD7, BRD8, BRD9, BRD9P1, BRDT, BRF1, BRF2, BRI3, BRICD5, BRINP1, BRINP2, BRIP1, BRIX1, BRK1, BRME1, BRMS1L, BROX, BRPF1, BRPF3,
BRSK1, BRSK2, BRWD1, BRWD3, BSCL2, BSDC1, BSG, BSN, BSN-DT, BSND, BSPRY, BST1, BSX, BTAF1, BTBD1, BTBD10, BTBD18, BTBD19, BTBD2, BTBD3, BTBD6, BTBD7, BTBD8, BTBD9, BTC,
BTD, BTF3, BTF3L4, BTG1, BTG2, BTG2-DT, BTG3, BTG3-AS1, BTG4, BTK, BTN2A1, BTN2A2, BTN2A3P, BTN3A2, BTN3A3, BTNL12P, BTNL9, BTRC, BUB1, BUB1B, BUB3, BUD13, BUD13-DT, BUD23, BUD31,
BX072579.1, BX255925.1, BX284668.6, BX323046.1, BX539320.1, BX649601.1, BYSL, BZW1, BZW1-AS1, BZW2, C10orf143, C10orf53, C10orf67, C10orf67-AS1, C10orf71, C10orf88, C10orf88B, C10orf90, C10orf95, C10orf95-AS1, C11orf16, C11orf21, C11orf24, C11orf52, C11orf58,
C11orf68, C11orf71, C11orf86, C11orf87, C11orf91, C11orf96, C11orf98, C12orf42, C12orf43, C12orf56, C12orf57, C12orf75, C12orf76, C14orf119, C14orf132, C14orf39, C14orf93, C15orf40, C15orf61, C15orf62, C16orf46, C16orf46-AS1, C16orf78, C16orf86, C16orf95,
C16orf95-DT, C17orf100, C17orf107, C17orf113, C17orf114, C17orf58, C17orf67, C17orf75, C18orf15, C18orf32, C18orf54, C19orf12, C19orf25, C19orf33, C19orf38, C19orf44, C19orf47, C19orf48P, C19orf53, C19orf67, C19orf73, C19orf81, C19orf84, C1D, C1GALT1,
C1GALT1C1, C1GALT1C1L, C1orf115, C1orf116, C1orf122, C1orf141, C1orf159, C1orf167, C1orf174, C1orf198, C1orf21, C1orf21-DT, C1orf210, C1orf216, C1orf220, C1orf226, C1orf35, C1orf50, C1orf52, C1orf53, C1orf54, C1orf56, C1orf74, C1orf87, C1orf94,
C1QBP, C1QL1, C1QL2, C1QL3, C1QL4, C1QTNF1, C1QTNF1-AS1, C1QTNF12, C1QTNF2, C1QTNF3, C1QTNF3-AMACR, C1QTNF5, C1QTNF6, C1QTNF7-AS1, C1R, C1RL, C1RL-AS1, C1S, C2, C20orf141, C20orf144, C20orf173, C20orf203, C20orf204, C20orf96,
C21orf58, C21orf91, C22orf23, C22orf39, C22orf46P, C2CD2, C2CD2L, C2CD3, C2CD4C, C2CD4D, C2CD5, C2orf15, C2orf42, C2orf68, C2orf69, C2orf72, C2orf76, C2orf80, C2orf92, C3, C3orf18, C3orf38, C3orf49, C3orf52, C3orf62,
C3orf70, C3orf80, C3orf86P, C4BPB, C4orf33, C4orf36, C4orf46, C5AR1, C5AR2, C5orf15, C5orf22, C5orf24, C5orf34, C5orf47, C5orf52, C5orf63, C6orf118, C6orf120, C6orf132, C6orf136, C6orf141, C6orf15, C6orf47, C6orf52, C6orf62,
C6orf89, C7orf25, C7orf57, C8G, C8orf33, C8orf34, C8orf34-AS1, C8orf44, C8orf48, C8orf58, C8orf76, C8orf82, C8orf88, C9, C9orf152, C9orf163, C9orf40, C9orf43, C9orf50, C9orf72, C9orf78, C9orf85, CA11, CA12, CA13,
CA14, CA2, CA5B, CA5BP1, CA6, CA7, CA8, CA9, CAAP1, CAB39, CAB39L, CABCOCO1, CABIN1, CABLES1, CABLES2, CABP1, CABP1-DT, CABP2, CABP4, CABP5, CABYR, CACFD1, CACHD1, CACNA1A, CACNA1D,
CACNA1E, CACNA1G, CACNA1G-AS1, CACNA1H, CACNA2D1, CACNA2D2, CACNA2D3, CACNA2D4, CACNB1, CACNB3, CACNB4, CACNG2, CACNG4, CACNG6, CACNG8, CACTIN, CACTIN-AS1, CACUL1, CACYBP, CAD, CADM1, CADM2, CADM4, CADPS, CADPS2,
CAGE1, CALB1, CALB2, CALCA, CALCOCO1, CALCOCO2, CALCR, CALCRL, CALD1, CALHM1, CALHM2, CALHM3, CALHM5, CALHM6, CALM1, CALM2, CALM2P4, CALM3, CALML3, CALML4, CALML5, CALML6, CALN1, CALR, CALR3,
CALU, CALY, CAMK1, CAMK1D, CAMK1G, CAMK2A, CAMK2B, CAMK2D, CAMK2G, CAMK2N1, CAMK2N2, CAMK4, CAMKK1, CAMKK2, CAMKMT, CAMKV, CAMLG, CAMP, CAMSAP1, CAMSAP2, CAMSAP3, CAMTA1, CAMTA2, CAND1, CAND2,
CANT1, CANX, CAP1, CAP1P2, CAP2, CAPG, CAPN1, CAPN1-AS1, CAPN10, CAPN10-DT, CAPN12, CAPN13, CAPN14, CAPN15, CAPN2, CAPN3, CAPN5, CAPN7, CAPN8, CAPN9, CAPNS1, CAPNS2, CAPRIN1, CAPRIN2, CAPS,
CAPS2, CAPZA1, CAPZA2, CAPZB, CARD10, CARD14, CARD16, CARD18, CARD19, CARD6, CARD8, CARD8-AS1, CARD9, CARF, CARHSP1, CARHSP1-DT, CARM1, CARMIL1, CARMIL2, CARMIL3, CARNMT1, CARNS1, CARS1, CARS2, CASC11,
CASC18, CASC2, CASC23, CASC3, CASD1, CASK, CASKIN1, CASKIN2, CASP1, CASP10, CASP1P2, CASP2, CASP3, CASP4, CASP6, CASP7, CASP8, CASP8AP2, CASP9, CAST, CASTOR1, CASTOR3P, CASZ1, CAT, CATIP-AS1,
CATSPER1, CATSPER2P1, CATSPERD, CATSPERE, CATSPERG, CATSPERQ, CATSPERT, CATSPERZ, CAV1, CAV2, CAV2-DT, CAVIN1, CAVIN2, CAVIN3, CBFA2T2, CBFA2T3, CBFB, CBL, CBLB, CBLC, CBLL1, CBLL1-AS1, CBLN2, CBLN3, CBR1,
CBR3, CBR3-AS1, CBR4, CBX1, CBX2, CBX3, CBX3P2, CBX4, CBX5, CBX6, CBX7, CBX8, CBY1, CBY3, CC2D1A, CC2D1B, CC2D2A, CC2D2B, CCAR1, CCAR2, CCBE1, CCDC102A, CCDC102B, CCDC106, CCDC107,
CCDC110, CCDC112, CCDC117, CCDC12, CCDC120, CCDC121, CCDC122, CCDC124, CCDC125, CCDC126, CCDC127, CCDC134, CCDC136, CCDC137, CCDC138, CCDC14, CCDC142, CCDC144CP, CCDC144NL, CCDC146, CCDC148, CCDC148-AS1, CCDC15, CCDC150, CCDC152,
CCDC157, CCDC159, CCDC162P, CCDC163, CCDC167, CCDC169, CCDC169-SOHLH2, CCDC17, CCDC170, CCDC171, CCDC174, CCDC175, CCDC178, CCDC179, CCDC18, CCDC180, CCDC183, CCDC183-AS1, CCDC184, CCDC186, CCDC187, CCDC188, CCDC190, CCDC191, CCDC192,
CCDC194, CCDC197, CCDC198, CCDC22, CCDC24, CCDC25, CCDC28A, CCDC28A-AS1, CCDC28B, CCDC3, CCDC30, CCDC32, CCDC33, CCDC33-AS1, CCDC34, CCDC38, CCDC39-AS1, CCDC40, CCDC42, CCDC43, CCDC47, CCDC50, CCDC51, CCDC57, CCDC59,
CCDC6, CCDC61, CCDC62, CCDC63, CCDC66, CCDC68, CCDC69, CCDC7, CCDC71L, CCDC74A, CCDC74B, CCDC74BP1, CCDC77, CCDC78, CCDC8, CCDC80, CCDC81, CCDC82, CCDC83, CCDC85A, CCDC85B, CCDC85C, CCDC86, CCDC86-AS1, CCDC86P2,
CCDC87, CCDC88A, CCDC88B, CCDC88C, CCDC88C-DT, CCDC89, CCDC9, CCDC90B, CCDC91, CCDC92, CCDC92B, CCDC93, CCDC97, CCDC9B, CCHCR1, CCK, CCKBR, CCL16, CCL2, CCL24, CCL26, CCL27, CCL28, CCM2, CCM2L,
CCN1, CCN2, CCN3, CCN5, CCN6, CCNA1, CCNA2, CCNB1, CCNB1IP1, CCNB2, CCNC, CCND1, CCND3, CCND3P1, CCNDBP1, CCNE1, CCNE2, CCNF, CCNG1, CCNG2, CCNH, CCNI, CCNI2, CCNJ, CCNJL,
CCNK, CCNL1, CCNL2, CCNO, CCNO-DT, CCNP, CCNQ, CCNT1, CCNT2, CCNY, CCNYL1, CCNYL2, CCNYL7, CCP110, CCPG1, CCR10, CCR3, CCR5AS, CCR7, CCR8, CCRL2, CCS, CCSAP, CCSER1, CCSER2,
CCT2, CCT3, CCT4, CCT5, CCT6A, CCT6B, CCT6P1, CCT6P3, CCT7, CCT8, CCZ1, CCZ1B, CCZ1P1, CD101-AS1, CD109, CD109-AS1, CD151, CD163, CD163L1, CD164, CD164L2, CD19, CD200, CD22, CD226,
CD24, CD248, CD27-AS1, CD274, CD276, CD2AP, CD2BP2, CD300A, CD300E, CD300LG, CD302, CD320, CD34, CD36, CD37, CD3G, CD4, CD40, CD44, CD44-DT, CD46, CD46P1, CD47, CD52, CD55,
CD58, CD59, CD6, CD63, CD63-AS1, CD68, CD7, CD70, CD72, CD79A, CD79B, CD80, CD81, CD81-AS1, CD82, CD83, CD8A, CD9, CD99, CD99L2, CD99P1, CDA, CDADC1, CDAN1, CDC123,
CDC14A, CDC14B, CDC16, CDC20, CDC20-DT, CDC20B, CDC23, CDC25A, CDC25B, CDC25C, CDC26, CDC27, CDC34, CDC37, CDC37L1, CDC37L1-DT, CDC40, CDC42, CDC42BPA, CDC42BPB, CDC42BPG, CDC42EP1, CDC42EP2, CDC42EP3, CDC42EP4,
CDC42EP5, CDC42SE1, CDC42SE2, CDC45, CDC50A, CDC50B, CDC5L, CDC6, CDC7, CDC73, CDCA2, CDCA3, CDCA4, CDCA4P1, CDCA5, CDCA7, CDCA7L, CDCA8, CDCP1, CDH1, CDH10, CDH11, CDH13, CDH13-AS2, CDH15,
CDH16, CDH18, CDH2, CDH2-AS1, CDH22, CDH23, CDH24, CDH26, CDH3, CDH4, CDH4-AS2, CDH5, CDH8, CDHR1, CDHR2, CDHR3, CDHR4, CDHR5, CDIN1, CDIP1, CDIPT, CDIPTOSP, CDK1, CDK10, CDK11A,
CDK11B, CDK12, CDK13, CDK14, CDK15, CDK16, CDK17, CDK18, CDK19, CDK2, CDK20, CDK2AP1, CDK2AP2, CDK3, CDK4, CDK5, CDK5R1, CDK5R2, CDK5RAP1, CDK5RAP2, CDK5RAP3, CDK6, CDK6-AS1, CDK7, CDK8,
CDK9, CDKAL1, CDKL1, CDKL2, CDKL3, CDKL4, CDKL5, CDKN1A, CDKN1B, CDKN1C, CDKN2A, CDKN2AIP, CDKN2B, CDKN2B-AS1, CDKN2C, CDKN2D, CDKN3, CDNF, CDON, CDPF1, CDR2, CDR2-DT, CDR2L, CDRT15P3, CDS1,
CDS2, CDSN, CDT1, CDV3, CDYL, CDYL-AS1, CDYL2, CEACAM1, CEACAM19, CEACAM20, CEACAM21, CEACAM5, CEACAM7, CEACAMP10, CEACAMP9, CEBPA, CEBPA-DT, CEBPB, CEBPB-AS1, CEBPE, CEBPG, CEBPZ, CEBPZOS, CECR2, CECR3,
CEL, CELA1, CELA3A, CELF1, CELF2, CELF2-AS2, CELF4, CELF6, CELSR1, CELSR2, CELSR3, CEMIP, CEMIP2, CEMP1, CENATAC, CEND1, CENPA, CENPB, CENPBD1P, CENPC, CENPE, CENPF, CENPH, CENPI, CENPK,
CENPL, CENPM, CENPN, CENPO, CENPP, CENPQ, CENPS, CENPS-CORT, CENPT, CENPU, CENPV, CENPW, CENPX, CEP104, CEP112, CEP120, CEP126, CEP128, CEP131, CEP135, CEP15, CEP152, CEP162, CEP164, CEP164P1,
CEP170, CEP170B, CEP19, CEP192, CEP20, CEP250, CEP290, CEP295, CEP295NL, CEP350, CEP41, CEP43, CEP44, CEP55, CEP57, CEP57L1, CEP63, CEP68, CEP70, CEP72, CEP76, CEP78, CEP83, CEP83-DT, CEP85,
CEP85L, CEP89, CEP95, CEP97, CEPT1, CERCAM, CERK, CERKL, CEROX1, CERS1, CERS2, CERS3, CERS4, CERS5, CERS6, CERT1, CES1, CES2, CES3, CES4A, CES5A, CETN2, CETN3, CETN3-AS1, CFAP100,
CFAP100-DT, CFAP119, CFAP144, CFAP157, CFAP161, CFAP184, CFAP184-OT1, CFAP20, CFAP206, CFAP20DC, CFAP210, CFAP221, CFAP251, CFAP263, CFAP276, CFAP298, CFAP298-TCP10L, CFAP299, CFAP300, CFAP36, CFAP410, CFAP418, CFAP418-AS1, CFAP43, CFAP44,
CFAP45, CFAP46, CFAP52, CFAP53, CFAP54, CFAP58, CFAP58-DT, CFAP61, CFAP65, CFAP65-AS1, CFAP68, CFAP69, CFAP73, CFAP74, CFAP77, CFAP90, CFAP91, CFAP92, CFAP95, CFAP95-DT, CFAP96, CFAP97, CFAP99, CFB, CFD,
CFDP1, CFH, CFI, CFL1, CFL1P1, CFL2, CFLAR, CFLAR-AS1, CFP, CFTR, CGAS, CGB7, CGGBP1, CGN, CGNL1, CGRRF1, CH25H, CHAC1, CHAD, CHADL, CHAF1A, CHAF1B, CHAMP1, CHAT, CHCHD1,
CHCHD10, CHCHD2, CHCHD2P1, CHCHD3, CHCHD4, CHCHD4P5, CHCHD5, CHCHD6, CHCHD7, CHCT1, CHD1, CHD1L, CHD2, CHD3, CHD4, CHD6, CHD7, CHD8, CHD9, CHD9NB, CHDH, CHEK1, CHEK2, CHERP, CHFR,
CHGA, CHI3L1, CHI3L2, CHIC2, CHID1, CHILL1, CHIT1, CHKA, CHKB, CHKB-CPT1B, CHKB-DT, CHL1, CHLSN, CHM, CHML, CHMP1A, CHMP1B, CHMP1B2P, CHMP2A, CHMP2B, CHMP3, CHMP4A, CHMP4B, CHMP4C, CHMP5,
CHMP6, CHMP7, CHN1, CHN2, CHORDC1, CHP1, CHP1P3, CHP2, CHPF, CHPF2, CHPT1, CHRAC1, CHRD, CHRDL1, CHRM1, CHRM1-AS1, CHRM2, CHRM3, CHRM4, CHRNA1, CHRNA3, CHRNA4, CHRNA5, CHRNA6, CHRNA7,
CHRNB1, CHRNB4, CHRNE, CHROMR, CHST1, CHST10, CHST11, CHST12, CHST13, CHST14, CHST15, CHST3, CHST4, CHST5, CHST6, CHST7, CHST8, CHSY1, CHSY3, CHTF18, CHTF8, CHTOP, CHUK, CHURC1, CHURC1-FNTB,
CIAO1, CIAO2A, CIAO2B, CIAO3, CIAPIN1, CIART, CIB1, CIB2, CIB4, CIBAR1, CIBAR1-DT, CIC, CIDEA, CIDEB, CIDECP1, CIITA, CILK1, CILP, CILP2, CIMAP1B, CIMAP1C, CIMAP3, CIMIP2B, CIMIP2C, CIMIP4,
CIMIP5, CIMIP6, CINP, CIP2A, CIPC, CIRBP, CIRBP-AS1, CIROZ, CIRSR, CISD1, CISD2, CISD3, CISH, CIT, CITED1, CITED2, CITED4, CIZ1, CKAP2, CKAP2-DT, CKAP2L, CKAP4, CKAP5, CKB, CKLF,
CKLF-CMTM1, CKM, CKMT2, CKMT2-AS1, CKS1B, CKS2, CLASP1, CLASP2, CLASRP, CLBA1, CLC, CLCA2, CLCA3P, CLCC1, CLCF1, CLCN2, CLCN3, CLCN4, CLCN5, CLCN6, CLCN7, CLCNKA, CLCNKB, CLDN1, CLDN10,
CLDN10-AS1, CLDN11, CLDN12, CLDN14-AS1, CLDN15, CLDN16, CLDN2, CLDN23, CLDN3, CLDN4, CLDN5, CLDN6, CLDN7, CLDND1, CLDND1-AS1, CLDND2, CLEC11A, CLEC16A, CLEC2A, CLEC2B, CLEC2L, CLEC3B, CLEC4C, CLEC4OP, CLEC9A,
CLGN, CLHC1, CLIC1, CLIC2, CLIC3, CLIC4, CLIC5, CLIC6, CLINT1, CLIP1, CLIP2, CLIP4, CLK1, CLK2, CLK3, CLK4, CLMAT3, CLMB, CLMN, CLMP, CLN3, CLN5, CLN6, CLN8, CLN8-AS1,
CLNS1A, CLOCK, CLP1, CLPB, CLPP, CLPSL1, CLPSL2, CLPTM1, CLPTM1L, CLPX, CLRN1, CLSPN, CLSTN1, CLSTN3, CLTA, CLTB, CLTC, CLTCL1, CLU, CLUH, CLUHP3, CLUHP5, CLUL1, CLVS1, CLVS2,
CLXN, CLYBL, CMAHP, CMAS, CMBL, CMC1, CMC2, CMC4, CMIP, CMKLR1, CMKLR2, CMPK1, CMPK1P2, CMPK2, CMTM3, CMTM4, CMTM5, CMTM7, CMTM8, CMTR1, CMTR2, CMYA5, CNBD2, CNBP, CNDP1,
CNDP2, CNEP1R1, CNFN, CNGA1, CNGA3, CNGA4, CNGB1, CNIH1, CNIH2, CNIH3, CNIH3-AS2, CNIH4, CNKSR1, CNKSR3, CNMD, CNN1, CNN2, CNN3, CNNM2, CNNM3, CNNM4, CNOT1, CNOT10, CNOT11, CNOT12,
CNOT2, CNOT3, CNOT4, CNOT6, CNOT6L, CNOT7, CNOT8, CNOT9, CNP, CNPPD1, CNPY1, CNPY2, CNPY3, CNPY4, CNR1, CNRIP1, CNST, CNTD1, CNTF, CNTFR, CNTLN, CNTN2, CNTN4, CNTNAP1, CNTNAP2,
CNTNAP5, CNTNAP5-DT, CNTRL, CNTROB, COA1, COA3, COA4, COA5, COA6, COA6-AS1, COA7, COA8, COASY, COBL, COBLL1, COCH, COG1, COG2, COG3, COG4, COG5, COG6, COG7, COG8, COIL,
COL11A1, COL11A2, COL12A1, COL13A1, COL14A1, COL15A1, COL16A1, COL17A1, COL18A1, COL18A1-AS1, COL18A1-AS2, COL19A1, COL1A1, COL1A2, COL20A1, COL21A1, COL22A1, COL23A1, COL24A1, COL25A1, COL27A1, COL28A1, COL3A1, COL4A1, COL4A2,
COL4A3, COL4A4, COL4A5, COL4A6, COL5A1, COL5A3, COL6A1, COL6A2, COL6A3, COL6A4P1, COL6A5, COL7A1, COL8A1, COL8A2, COL9A1, COL9A2, COL9A3, COLCA1, COLEC11, COLGALT1, COLGALT2, COLQ, COMMD1, COMMD10, COMMD2,
COMMD3, COMMD3-BMI1, COMMD4, COMMD5, COMMD6, COMMD7, COMMD8, COMMD9, COMP, COMT, COMTD1, COP1, COPA, COPB1, COPB2, COPB2-DT, COPE, COPG1, COPG2, COPRS, COPS2, COPS3, COPS4, COPS5, COPS6,
COPS7A, COPS7B, COPS8, COPS8-DT, COPS9, COPZ1, COPZ2, COQ10A, COQ10B, COQ2, COQ3, COQ4, COQ5, COQ6, COQ7, COQ7-DT, COQ8A, COQ8B, COQ9, CORIN, CORIN-AS1, CORO1A, CORO1B, CORO1C, CORO2A,
CORO2B, CORO6, CORO7, CORO7-PAM16, COSMOC, COTL1, COX10, COX10-DT, COX11, COX14, COX15, COX16, COX17, COX18, COX19, COX20, COX4I1, COX5A, COX5B, COX6A1, COX6B1, COX6B1P6, COX6B2, COX6C, COX6CP18,
COX6CP5, COX7A1, COX7A2, COX7A2L, COX7B, COX7C, COX8A, COX8CP1, COXFA4, COXFA4L2, COXFA4L3, CP, CPA4, CPA6, CPAMD8, CPAP, CPB2-AS1, CPD, CPE, CPEB1, CPEB1-AS1, CPEB2, CPEB2-DT, CPEB3, CPEB4,
CPED1, CPLANE1, CPLANE2, CPLX1, CPLX2, CPLX3, CPM, CPNE1, CPNE2, CPNE3, CPNE4, CPNE5, CPNE6, CPNE7, CPNE8, CPNE9, CPOX, CPPED1, CPQ, CPS1, CPSF1, CPSF2, CPSF3, CPSF4, CPSF4L,
CPSF6, CPSF7, CPT1A, CPT1B, CPT1C, CPT2, CPTP, CPVL, CPXM2, CPZ, CR1L, CR2, CR559946.1, CR936218.1, CRABP2, CRACD, CRACDL, CRACR2A, CRACR2B, CRADD, CRAMP1, CRAT, CRB2, CRB3, CRBN,
CRCP, CRCT1, CREB1, CREB3, CREB3L1, CREB3L2, CREB3L2-AS1, CREB3L4, CREB5, CREBBP, CREBL2, CREBRF, CREBZF, CREG1, CREG2, CRELD1, CRELD2, CREM, CRHR1, CRHR2, CRIM1, CRIM1-DT, CRIP1, CRIP2, CRIP3,
CRIPT, CRIPTO, CRISP3, CRISPLD2, CRK, CRKL, CRLF1, CRLF2, CRLF3, CRLS1, CRMP1, CRNKL1, CROCC, CROCC2, CROCCP2, CROCCP3, CROT, CRPPA, CRTAC1, CRTAM, CRTAP, CRTC1, CRTC2, CRTC3, CRTC3-AS1,
CRY1, CRY2, CRYAB, CRYBA2, CRYBB1, CRYBG1, CRYBG2, CRYBG3, CRYGD, CRYGN, CRYL1, CRYM, CRYZ, CRYZL1, CRYZL2P, CRYZL2P-SEC16B, CS, CSAD, CSDE1, CSE1L, CSE1L-DT, CSF1, CSF1R, CSF2, CSF2RA,
CSF2RB, CSF2RBP1, CSF3R, CSGALNACT1, CSGALNACT2, CSGALNACT2-DT, CSH2, CSK, CSKMT, CSMD2, CSMD3, CSNK1A1, CSNK1D, CSNK1E, CSNK1G1, CSNK1G2, CSNK1G2-AS1, CSNK1G3, CSNK2A1, CSNK2A2, CSNK2B, CSPG4, CSPG5, CSPP1, CSRNP1,
CSRNP2, CSRP1, CSRP1-AS1, CSRP2, CST11, CST2, CST3, CST4, CST5, CST6, CST9, CSTA, CSTB, CSTBP1, CSTF1, CSTF2, CSTF2T, CSTF3, CSTF3-DT, CSTPP1, CT62, CT66, CT70, CT75, CTB-30L5.1,
CTBP1, CTBP1-AS, CTBP1-DT, CTBP2, CTBS, CTC1, CTCF, CTDNEP1, CTDP1, CTDP1-DT, CTDSP1, CTDSP2, CTDSPL, CTDSPL2, CTF1, CTF2P, CTH, CTHRC1, CTIF, CTNNA1, CTNNA1-AS1, CTNNA2, CTNNAL1, CTNNB1, CTNNBIP1,
CTNNBL1, CTNND1, CTNND2, CTNS, CTPS1, CTPS2, CTR9, CTRB1, CTRB2, CTRL, CTSA, CTSB, CTSC, CTSD, CTSE, CTSF, CTSH, CTSL, CTSL3P, CTSO, CTSV, CTSW, CTSZ, CTTN, CTTNBP2,
CTTNBP2NL, CTU1, CTU2, CTXN1, CUBN, CUEDC1, CUEDC2, CUL1, CUL2, CUL3, CUL4A, CUL4B, CUL5, CUL7, CUL9, CUTA, CUTALP, CUTC, CUX1, CWC15, CWC22, CWC25, CWC27, CWF19L1, CWH43,
CX3CL1, CXADR, CXCL1, CXCL12, CXCL14, CXCL16, CXCL2, CXCL3, CXCL6, CXCL8, CXCR1, CXCR2, CXCR4, CXCR6, CXorf38, CXorf49C, CXorf58, CXorf65, CXXC1, CXXC4, CXXC4-AS1, CXXC5, CXXC5-AS1, CYB561, CYB561A3,
CYB561D1, CYB561D2, CYB5A, CYB5B, CYB5D1, CYB5D2, CYB5R1, CYB5R2, CYB5R3, CYB5R4, CYB5R5, CYBA, CYBC1, CYBRD1, CYC1, CYCS, CYFIP1, CYFIP2, CYGB, CYLD, CYLD-AS1, CYMP, CYMP-AS1, CYP11A1, CYP17A1,
CYP17A1-AS1, CYP1A1, CYP1B1, CYP1B1-AS1, CYP20A1, CYP21A2, CYP24A1, CYP26A1, CYP26B1, CYP27A1, CYP27B1, CYP2AB1P, CYP2C18, CYP2D6, CYP2D8P, CYP2E1, CYP2F1, CYP2J2, CYP2R1, CYP2S1, CYP2T1P, CYP2U1, CYP2W1, CYP39A1, CYP3A5,
CYP46A1, CYP4B1, CYP4F11, CYP4F12, CYP4F22, CYP4F3, CYP4V2, CYP51A1, CYP51A1-AS1, CYREN, CYRIA, CYRIB, CYS1, CYSRT1, CYSTM1, CYTH1, CYTH2, CYTH3, CYTH4, CYYR1-AS1, CZIB, CZIB-DT, D2HGDH, DAAM1, DAAM2,
DAB1, DAB1-AS1, DAB2, DAB2IP, DACT1, DACT3, DACT3-AS1, DAD1, DAG1, DAGLA, DAGLB, DALRD3, DANCR, DAND5, DANT2, DAO, DAP, DAP-DT, DAP3, DAPK1, DAPK2, DAPK3, DAPL1, DAPP1, DARS1,
DARS1-AS1, DARS2, DAW1, DAXX, DAZAP1, DAZAP2, DAZL, DBF4, DBF4B, DBI, DBIL5P, DBN1, DBNDD1, DBNDD2, DBNL, DBP, DBR1, DBT, DBX2, DCAF1, DCAF10, DCAF11, DCAF12, DCAF13, DCAF15,
DCAF16, DCAF17, DCAF4, DCAF5, DCAF6, DCAF7, DCAF8, DCAKD, DCBLD1, DCBLD2, DCDC1, DCDC2, DCDC2B, DCHS1, DCHS2, DCK, DCLK1, DCLK2, DCLK3, DCLRE1A, DCLRE1B, DCLRE1C, DCN, DCP1A, DCP1B,
DCP2, DCPH1, DCPS, DCT, DCTD, DCTN1, DCTN2, DCTN3, DCTN4, DCTN5, DCTN6, DCTN6-DT, DCTPP1, DCUN1D1, DCUN1D2, DCUN1D3, DCUN1D4, DCUN1D5, DCXR, DCXR-DT, DDA1, DDAH1, DDAH2, DDB1, DDB2,
DDC-AS1, DDHD1, DDHD1-DT, DDHD2, DDI2, DDIAS, DDIT3, DDIT4, DDIT4-AS1, DDIT4L, DDN-AS1, DDO, DDOST, DDR1, DDR2, DDRGK1, DDX1, DDX10, DDX11, DDX11-AS1, DDX11L17, DDX11L2, DDX17, DDX18, DDX19A,
DDX19A-DT, DDX19B, DDX20, DDX21, DDX23, DDX24, DDX25, DDX27, DDX31, DDX39A, DDX39B, DDX39B-AS1, DDX3X, DDX41, DDX42, DDX46, DDX47, DDX49, DDX5, DDX50, DDX51, DDX52, DDX54, DDX55, DDX56,
DDX59, DDX59-AS1, DDX6, DDX60, DDX60L, DEAF1, DECR1, DECR2, DEDD, DEDD2, DEF6, DEF8, DEFB1, DEFB121, DEFB124, DEGS1, DEGS2, DEK, DELE1, DELEC1, DEMA1, DENND10, DENND11, DENND1A, DENND1B,
DENND1C, DENND2A, DENND2B, DENND2C, DENND2D, DENND3, DENND3-AS1, DENND4A, DENND4B, DENND4C, DENND5A, DENND5B, DENND5B-AS1, DENND6A, DENND6A-DT, DENND6B, DENR, DEPDC1, DEPDC1-AS1, DEPDC1B, DEPDC4, DEPDC5, DEPDC7, DEPP1, DEPTOR,
DERA, DERL1, DERL2, DERL3, DES, DESI1, DESI2, DET1, DEUP1, DEXI, DFFA, DFFB, DGAT1, DGAT2, DGAT2-DT, DGCR2, DGCR5-1, DGCR6L, DGCR8, DGKA, DGKD, DGKE, DGKG, DGKH, DGKI,
DGKQ, DGKZ, DGLUCY, DGUOK, DGUOK-AS1, DHCR24, DHCR7, DHCR7-DT, DHDDS, DHDH, DHFR, DHFR2, DHH, DHH-AS1, DHODH, DHPS, DHRS1, DHRS11, DHRS12, DHRS13, DHRS2, DHRS3, DHRS4, DHRS4-AS1, DHRS4L1,
DHRS4L2, DHRS7, DHRS7B, DHRS9, DHTKD1, DHX15, DHX16, DHX29, DHX30, DHX32, DHX33, DHX34, DHX35, DHX36, DHX37, DHX38, DHX40, DHX57, DHX58, DHX8, DHX9, DIABLO, DIAPH1, DIAPH1-AS1, DIAPH2,
DIAPH3, DICER1, DICER1-AS1, DIDO1, DIMT1, DIO2, DIO3OS, DIP2A, DIP2B, DIP2C, DIP2C-AS1, DIPK1A, DIPK1C, DIPK2A, DIRAS2, DIRAS3, DIRC3, DIS3, DIS3L, DIS3L-AS1, DIS3L2, DISC1, DISP2, DISP3, DIXDC1,
DKC1, DKFZP434A062, DKK1, DKK2, DKK3, DKKL1, DLAT, DLC1, DLD, DLEC1, DLEU2, DLG1, DLG1-AS1, DLG2, DLG3, DLG4, DLG5, DLGAP1, DLGAP1-AS6, DLGAP3, DLGAP4, DLGAP4-AS1, DLGAP5, DLK2, DLL1,
DLL3, DLL4, DLST, DLX1, DLX2, DLX2-DT, DLX3, DLX4, DLX5, DLX6, DMAC2, DMAC2L, DMAP1, DMC1, DMD, DMGDH, DMKN, DMP1-AS1, DMPK, DMRT2, DMRTA1, DMRTC2, DMTF1, DMTF1-AS1, DMTN,
DMWD, DMXL1, DMXL2, DNA2, DNAAF1, DNAAF10, DNAAF11, DNAAF19, DNAAF2, DNAAF3, DNAAF4, DNAAF4-CCPG1, DNAAF5, DNAAF6, DNAAF8, DNAAF9, DNAH1, DNAH10, DNAH11, DNAH14, DNAH17, DNAH2, DNAH3, DNAH5, DNAH7,
DNAH9, DNAI1, DNAI3, DNAI4, DNAI7, DNAJA1, DNAJA2, DNAJA2-DT, DNAJA3, DNAJA4, DNAJA4-DT, DNAJB1, DNAJB11, DNAJB12, DNAJB14, DNAJB2, DNAJB4, DNAJB5, DNAJB5-DT, DNAJB6, DNAJB8, DNAJB9, DNAJC1, DNAJC10, DNAJC11,
DNAJC13, DNAJC14, DNAJC16, DNAJC17, DNAJC18, DNAJC19, DNAJC19P2, DNAJC2, DNAJC21, DNAJC22, DNAJC24, DNAJC25, DNAJC25-GNG10, DNAJC27, DNAJC27-AS1, DNAJC28, DNAJC3, DNAJC3-DT, DNAJC30, DNAJC4, DNAJC5, DNAJC5B, DNAJC6, DNAJC7, DNAJC8,
DNAJC9, DNAJC9-AS1, DNAL1, DNAL4, DNALI1, DNASE1, DNASE1L1, DNASE1L2, DNASE1L3, DNASE2, DNER, DNLZ, DNM1, DNM1L, DNM1P46, DNM2, DNM3, DNMBP, DNMBP-AS1, DNMT1, DNMT3A, DNMT3B, DNPEP, DNPEP-AS1, DNPH1,
DNTTIP1, DNTTIP2, DOC2A, DOC2B, DOCK1, DOCK10, DOCK11, DOCK2, DOCK3, DOCK4, DOCK5, DOCK6, DOCK7, DOCK7-DT, DOCK8, DOCK9, DOHH, DOK1, DOK4, DOK5, DOK6, DOK7, DOLK, DOLPP1, DONSON,
DOP1A, DOP1B, DORIP1, DOT1L, DOT1L-AS1, DPAGT1, DPCD, DPEP1, DPEP2NB, DPF1, DPF2, DPF3, DPH1, DPH2, DPH3, DPH5, DPH5-DT, DPH6, DPH6-DT, DPH7, DPM1, DPM2, DPM3, DPP10, DPP10-AS1,
DPP3, DPP4, DPP6, DPP7, DPP8, DPP9, DPP9-AS1, DPPA2, DPPA4, DPY19L1, DPY19L2, DPY19L2P1, DPY19L2P2, DPY19L2P3, DPY19L2P5, DPY19L3, DPY19L3-DT, DPY19L4, DPY30, DPYD, DPYSL2, DPYSL3, DPYSL4, DPYSL5, DQX1,
DR1, DRAM1, DRAM2, DRAP1, DRAXIN, DRC1, DRC10, DRC12, DRC2, DRC3, DRC4, DRC5, DRC7, DRC8, DRC9, DRD1, DRD2, DRG1, DRG2, DRGX, DROSHA, DSC1, DSC2, DSC3, DSCAM-AS1,
DSCAML1, DSCC1, DSCR9, DSE, DSEL-AS1, DSG1, DSG1-AS1, DSG2, DSG3, DSN1, DSP, DSP-AS1, DST, DSTN, DSTYK, DTD1, DTD2, DTHD1, DTL, DTNA, DTNA-AS1, DTNB, DTNBP1, DTWD1, DTWD2,
DTX1, DTX2, DTX3, DTX3L, DTX4, DTYMK, DUBR, DUOX1, DUOX2, DUOXA1, DUOXA2, DUS1L, DUS2, DUS3L, DUS4L, DUSP1, DUSP10, DUSP11, DUSP12, DUSP13B, DUSP14, DUSP15, DUSP16, DUSP18, DUSP19,
DUSP2, DUSP22, DUSP23, DUSP28, DUSP3, DUSP4, DUSP5, DUSP6, DUSP7, DUSP8, DUSP9, DUT, DUT-AS1, DUTP6, DUXA, DVL1, DVL2, DVL3, DXO, DYDC1, DYDC2, DYM, DYNC1H1, DYNC1I1, DYNC1I2,
DYNC1LI1, DYNC1LI2, DYNC1LI2-DT, DYNC2H1, DYNC2I1, DYNC2I2, DYNLL1, DYNLL2-DT, DYNLRB1, DYNLRB2, DYNLT1, DYNLT2, DYNLT2B, DYNLT3, DYNLT4, DYRK1A, DYRK1B, DYRK2, DYRK3, DYRK4, DYSF, DZANK1, DZIP1, DZIP1L, DZIP3,
E2F1, E2F2, E2F3, E2F4, E2F5, E2F6, E2F7, E2F8, E4F1, EAF1, EAF2, EAPP, EARS2, EBAG9, EBF1, EBF3, EBF4, EBI3, EBLN2, EBLN3P, EBNA1BP2, EBP, EBPL, ECD, ECE1,
ECE1-AS1, ECE2, ECEL1, ECH1, ECHDC1, ECHDC2, ECHDC3, ECHS1, ECI1, ECI1-AS1, ECI2, ECI2-DT, ECM1, ECPAS, ECRG4, ECSIT, ECT2, ECT2L, EDA, EDA2R, EDARADD, EDC3, EDC4, EDDM13, EDEM1,
EDEM3, EDF1, EDIL3, EDIL3-DT, EDN1, EDN2, EDNRA, EDRF1, EDRF1-DT, EEA1, EED, EEF1A1, EEF1A1P23, EEF1A1P49, EEF1A2, EEF1AKMT1, EEF1AKMT2, EEF1AKMT3, EEF1B2, EEF1D, EEF1DP1, EEF1E1, EEF1G, EEF2, EEF2K,
EEF2KMT, EEFSEC, EEIG1, EEIG2, EEPD1, EFCAB10, EFCAB11, EFCAB12, EFCAB13, EFCAB14, EFCAB5, EFCAB6, EFCAB6-DT, EFCAB7, EFCAB8, EFCC1, EFEMP1, EFEMP2, EFHB, EFHC1, EFHD1, EFHD2, EFL1, EFNA1, EFNA3,
EFNA4, EFNA4-EFNA3, EFNA5, EFNB1, EFNB2, EFNB3, EFR3A, EFR3B, EFTUD2, EGF, EGFL7, EGFL8, EGFLAM, EGFLAM-AS4, EGFLAM-AS5, EGFR, EGILA, EGLN1, EGLN2, EGLN3, EGR1, EGR2, EGR3, EGR4, EHBP1,
EHBP1-AS1, EHBP1L1, EHD1, EHD2, EHD3, EHD4, EHF, EHHADH, EHMT1, EHMT2, EI24, EID1, EID2, EID3, EIF1, EIF1AD, EIF1AX, EIF1B, EIF2A, EIF2AK1, EIF2AK2, EIF2AK3, EIF2AK3-DT, EIF2AK4, EIF2B1,
EIF2B2, EIF2B3, EIF2B4, EIF2B5, EIF2D, EIF2S1, EIF2S2, EIF2S3, EIF3A, EIF3B, EIF3D, EIF3E, EIF3F, EIF3G, EIF3H, EIF3I, EIF3J, EIF3J-DT, EIF3K, EIF3L, EIF3M, EIF4A1, EIF4A2, EIF4A3, EIF4B,
EIF4E, EIF4E1B, EIF4E2, EIF4E3, EIF4EBP1, EIF4EBP2, EIF4EBP3, EIF4ENIF1, EIF4G1, EIF4G2, EIF4G3, EIF4H, EIF5, EIF5A, EIF5A2, EIF5B, EIF6, EIPR1, ELAC1, ELAC2, ELANE, ELAPOR1, ELAPOR2, ELAVL1, ELAVL2,
ELAVL3, ELAVL4, ELAVL4-AS1, ELF1, ELF2, ELF3, ELF4, ELFN1-AS1, ELFN2, ELK1, ELK3, ELK4, ELL, ELL2, ELL3, ELMO1, ELMO2, ELMO3, ELMOD1, ELMOD2, ELMOD3, ELN, ELN-AS1, ELOA, ELOA-AS1,
ELOB, ELOC, ELOF1, ELOVL1, ELOVL2, ELOVL2-AS1, ELOVL3, ELOVL4, ELOVL5, ELOVL6, ELOVL7, ELP1, ELP2, ELP3, ELP5, ELP6, EMB, EMBP1, EMC1, EMC1-AS1, EMC10, EMC2, EMC3, EMC4, EMC6,
EMC7, EMC8, EMC9, EMD, EME1, EME2, EMG1, EMG1-1, EMID1, EMILIN1, EMILIN2, EML1, EML2, EML2-AS1, EML3, EML4, EML5, EML6, EMP1, EMP2, EMP3, EMSY, EMSY-DT, EMX1, EMX2,
EMX2OS, EN1, EN2-DT, ENAH, ENC1, ENDOD1, ENDOG, ENDOU, ENDOV, ENG, ENGASE, ENHO, ENKD1, ENKUR, ENO1, ENO1-AS1, ENO2, ENO3, ENO4, ENOPH1, ENOSF1, ENOX1, ENOX2, ENPEP, ENPP1

Factor: KLF4 (KLF transcription factor 4)
